Polyhydramnios
Homo sapiens, Harmonizome dataset DISEASES Text-mining Gene-Disease Association Evidence Scores 2025

A placenta disease that is characterized by an excess of amniotic fluid in the amniotic sac. (Human Disease Ontology, DOID_8488)

Set type: disease
Association: gene-disease associations from automated text-mining of biomedical literature
Measurement: association by text-mining

Genes (379):
KCNJ1 CLCNKB SLC12A1 BSND MAGED2 OXT CLCNKA SLC26A3 AFP RTL1 INS SLC12A3 TSEN54 SHOC2 REN SOS1 WDR20 PAPPA DIS3L2 STRADA DYNC1I2 PTPN11 MTM1 CDKN1C KLHL40
SLC9A3 CASR TSEN34 CSH2 CSH1 DLK1 DMPK LZTR1 LMOD3 AQP9 TSEN2 IGF2 AQP8 GBE1 KCNA3 AQP2 MAGEL2 HRAS CHD7 MAP2K2 UROD CNTNAP1 MAP2K1 RYR1 MYO5B
ALB SCN4A DEPDC5 GPC3 FGR TNNT3 AQP7 GLDN AQP3 ERAS PIGV CHRNG FGFR3 VRK1 PIGW GUCY2C PRL MUSK AVPR2 TPM2 TTC7A KLHL41 SOS2 SPINT2 CKM
PTH RTL5 ACTA1 NEB CKMT2 CKMT1B RARS2 CKB PIGL ENPP1 PLAGL1 DOK7 SCNN1G NSD1 EXOSC3 A2ML1 DIO3 CLDN16 TGM1 OXTR CHMP1A SMN2 AQP1 COL2A1 CLDN19
OOEP PGF STX3 SMN1 CHRND TBX1 KBTBD13 KCNQ1 TTN PIGO WDR25 BRAF RAPSN CFTR AVP SNRPN PIGT KMT2D POMC KCNMA1 TRPM6 MTOR KRAS ZMPSTE24 NLRP2
AQP11 PIGY PHOX2B NRAS ZBTB42 TLE6 ZFP57 BICD2 GLE1 KCNJ10 CRP PIGN EFTUD2 SHH TNNT1 SLC36A3 ABCA12 AGT IGF1 DYNC2H1 SMAD9 DNM2 KHDC3L SLC9A2 PPP1CB
TSC2 RTL6 NLRP7 NPPA TMEM11 CNBP ALG12 FAM131C NLRP5 MEST PGAP2 POMT2 MYBPC1 OCRL KCNJ11 LEP IGHMBP2 TPM3 HSD11B2 PGAP3 SLC9A8 ASCC1 MYH3 PIGQ ABCC8
RRAS PAGR1 ABCC6 RTL9 SELENON FOXF1 TMEM94 LHCGR POF1B BRWD3 PSG6 ADGRG6 DNAH8 IL6 CBLL2 ACE MRAS MKRN3 PIGM PIGA L1CAM NDN NPAP1 SYNGAP1 CRKL
IFT80 TRIP4 PSG3 CLCN5 FRAS1 STXBP2 IGF2R RASA1 TBX22 ZNF597 SLC26A2 KCNJ16 ABCC9 ZDHHC15 ZDBF2 HIRA NFASC ACTG2 SHOX FLNA COL1A2 PMM2 ACHE TCOF1 TNF
EPO INSR PSG4 NF1 CHRNA1 PIEZO1 SLC35D1 PKHD1 FREM2 PIK3CA GP1BB HNF1B CRTAP PSG11 KCNJ8 MYBPC2 NTRK3 FN1 SLC12A2 MTMR14 AGRN KCNJ2 FKRP ALPL NEXMIF
RHD ATAD3C F2 FLT1 CXCL8 ANKRD11 ATP12A SNAP29 ATP4A NIPBL PIP5K1C CLCN1 SPRED1 PSG8 PSG9 ECEL1 CD34 FLNB FGF8 TRIP11 PIGP TOE1 PSG7 CAB39 FREM1
GJA1 ITGB4 MYPN SLC26A4 EYA1 PLEC ARSL SCARF2 TSEN15 AKT3 KCNJ18 THOC6 PADI6 GCG PI4KA F3 IGFBP1 UBE3A LGALS1 SRY UNC45A LGALS13 WT1 TUBGCP5 GPC4
ENO2 CTCF SPECC1L IGFBP3 STAC3 PAX6 MIP EVC2 NIPA2 SLC2A1 PSG2 COL1A1 PLEK2 POMT1 GNAS GNA11 RRAS2 TRIM8 TBC1D32 STK24 PSG1 DGCR6L MYH14 PLEK NEK9
TNNI2 P3H1 FBXL4 SRD5A3 ZNF711 PKD1 RTL4 KDM6A RELN DAG1 PIGC IL1B AMH AKT1 DUOXA2 WNK3 CAPN11 NUB1 AP2S1 DMD PIEZO2 ZNF699 KAT6B PAFAH1B1 PIGG
ZPR1 FKTN GNRH1 CHST14 CRH YIPF7 FOXC2 ADIPOQ NPRL2 SLC16A2 SCNN1A ATP6V0A4 CPLANE1 WDR81 KCNT1 ALG3 IGFBP2 KCNK2 ZIC3 FBN1 MECP2 SMC1A PKD1L1 PHKG1 GPT
TRPV5 ZAR1 BEGAIN GAPDH
